GO term: positive regulation of xenobiotic detoxification by transmembrane export across the plasma membrane
Species: Rattus norvegicus
Database: Gene Ontology annotations
Description: Any process that activates or increases the frequency, rate or extent of xenobiotic transmembrane export. A xenobiotic is a compound foreign to the organism exposed to it. It may be synthesized by another organism (like ampicilin) or it can be a synthetic chemical.
Identifier: GO:1905701
Parent terms: is a positive regulation of transmembrane transport; is a positive regulation of response to stimulus; is a regulation of xenobiotic detoxification by transmembrane export across the plasma membrane
Regulates: positively regulates xenobiotic detoxification by transmembrane export across the plasma membrane
Aspect: biological process
Evidence codes: ISO sequence orthology; ISS sequence or structural similarity

Genes annotated directly (1):
- Pim1 (Pim-1 proto-oncogene, serine/threonine kinase): involved in, ISS; ISO
